Organism: Homo sapiens
Source: Enrichr library Elsevier Pathway Collection
Set type: genes taking part in a curated pathway
Resource: http://www.transgene.ru/disease-pathways/

Genes (17):
- ROCK1 (Rho associated coiled-coil containing protein kinase 1)
- RAC1 (Rac family small GTPase 1)
- MAP3K11 (mitogen-activated protein kinase kinase kinase 11)
- RHOA (ras homolog family member A)
- DVL1 (dishevelled segment polarity protein 1)
- DAAM1 (dishevelled associated activator of morphogenesis 1)
- ARRB2 (arrestin beta 2)
- DVL2 (dishevelled segment polarity protein 2)
- MAP2K7 (mitogen-activated protein kinase kinase 7)
- MAP2K3 (mitogen-activated protein kinase kinase 3)
- ROCK2 (Rho associated coiled-coil containing protein kinase 2)
- ARRB1 (arrestin beta 1)
- MAP2K4 (mitogen-activated protein kinase kinase 4)
- LRP5 (LDL receptor related protein 5)
- MAPK8 (mitogen-activated protein kinase 8)
- MAP3K1 (mitogen-activated protein kinase kinase kinase 1)
- LRP6 (LDL receptor related protein 6)

Gene list: Frizzled Receptors -> ARRB1/ARRB2 non-Canonical Signaling
